Organism: Homo sapiens
Source: Enrichr library DisGeNET
Set type: genes associated with a disease
Resource: https://www.disgenet.org

Genes (54):
LNPEP, CARINH, IGFBP3, HLA-DRB1, LINC01331, BW35, UNC13D, IL2RB, LACC1, FAS, STAT1, MT-CO2, IL2RA, GZMB, STAT4, HDAC9, IL1RN, CD274, IFNA1, IFNA13, UBE2L3, CCR3, CAPS, PRF1, LINC01104,
IGF1, IL6R, COG6, IL1A, PRR5L, TAPBP, IL1B, SLC26A2, ATXN2, HLA-DQA1, ZFP36L1, HLA-DQB1, TYK2, MT-CO1, IFNG, IL10, MIF, FSTL1, ANKRD55, S100B, S100A1, MEFV, JAZF1, RAB27A, LTBR,
NLRP3, ZBTB7C, IL6, TIMMDC1

Gene set: Systemic onset juvenile chronic arthritis
